GO term: lysosome localization
Species: Macaca mulatta
Database: Gene Ontology annotations
Description: Any process in which a lysosome is transported to, and/or maintained in, a specific location.
Identifier: GO:0032418
Synonyms: lysosome localisation
Parent terms: is a vacuolar localization
Child terms with annotated genes: mast cell degranulation (12)
Aspect: biological process
Evidence codes: IBA biological aspect of ancestor; IEA electronic annotation

Genes annotated directly (4):
- BLOC1S2 (biogenesis of lysosomal organelles complex 1 subunit 2): involved in, IBA
- BORCS5 (BLOC-1 related complex subunit 5): involved in, IEA; IBA
- KXD1 (KxDL motif containing 1): involved in, IEA; IBA
- RNF167 (ring finger protein 167): involved in, IEA; IBA

Genes annotated directly: involved in, IBA; IEA (4):
- BORCS6 (BLOC-1 related complex subunit 6)
- HPS6 (HPS6 biogenesis of lysosomal organelles complex 2 subunit 3)
- PLEKHM2 (pleckstrin homology and RUN domain containing M2)
- TMEM106B (transmembrane protein 106B)

Genes annotated directly: involved in, IEA (17):
- NDEL1 (nudE neurodevelopment protein 1 like 1)
- HDAC6 (histone deacetylase 6)
- FLCN (folliculin)
- RAB34 (RAB34, member RAS oncogene family)
- TFEB (transcription factor EB)
- MAP6 (microtubule associated protein 6)
- TSPAN6 (tetraspanin 6)
- PIP4P1 (phosphatidylinositol-4,5-bisphosphate 4-phosphatase 1)
- SPAG9 (sperm associated antigen 9)
- DEF8 (differentially expressed in FDCP 8 homolog)
- KIF5B (kinesin family member 5B)
- VPS33A (VPS33A core subunit of CORVET and HOPS complexes)
- PLEKHM1 (pleckstrin homology and RUN domain containing M1)
- RAB3A (RAB3A, member RAS oncogene family)
- MYH9 (myosin heavy chain 9)
- SNAPIN (SNAP associated protein)
- KLC2 (kinesin light chain 2)

Further genes annotated to more specific terms (12):
- CLNK (cytokine dependent hematopoietic cell linker)
- FCER1A (Fc epsilon receptor Ia)
- GNAI1 (G protein subunit alpha i1)
- GNAQ (G protein subunit alpha q)
- GRP (gastrin releasing peptide)
- KIT (KIT proto-oncogene, receptor tyrosine kinase)
- MRGPRX2 (MAS related GPR family member X2)
- NR4A3 (nuclear receptor subfamily 4 group A member 3)
- RAB44 (RAB44, member RAS oncogene family)
- SCN11A (sodium voltage-gated channel alpha subunit 11)
- SLC18A2 (solute carrier family 18 member A2)
- SNAP23 (synaptosome associated protein 23)
